# glycerate kinase activity

Organism: Canis lupus familiaris
Source: Gene Ontology annotations
Aspect: molecular function
Evidence codes: IBA biological aspect of ancestor; IEA electronic annotation

Catalysis of the reaction: D-glycerate + ATP = 3-phospho-D-glycerate + ADP + 2 H+.

Genes annotated directly (1):
- GLYCTK (glycerate kinase): enables, IEA; IBA

Identifier: GO:0008887
Parent terms: is a kinase activity; is a phosphotransferase activity, alcohol group as acceptor
